Organism: Homo sapiens
Source: Enrichr library Rummagene transcription factors
Set type: gene sets mined from supplementary tables of open-access papers
Resource: https://rummagene.com/

Genes (50):
TRPV6 ADAMTS15 FHOD3 MAP7D2 EDN2 CCDC3 CLCNKA SECTM1 CTSL MMP7 CDH23 WSCD2 TNS4 CALB2 FREM1 PCDH7 TGFBI RCAN2 BOC KRT4 SYT13 IER3 INHBE ANXA8L1 CTSV
COL26A1 SOX9 GASK1B VEGFA KIF3C VTCN1 CYP24A1 CLCNKB ATP2C2 MAP1B RIC3 CHFR IL12A SLC7A8 CILP NFASC RBM20 GGT6 GCNT3 GDF15 ANXA8 CTCFL LAMC3 STEAP4 MYO7A

Set: PMC8821627-41540 2022 214 MOESM3 ESM.xlsx-Sheet1-CTCFL Predicted BSs CTCFL
Study: PMC8821627
